Gene list: GSK3B human kinase ARCHS4 coexpression
Species: Homo sapiens
Database: Enrichr library ARCHS4 Kinases Coexp
Set type: genes whose expression correlates most with the named gene across public RNA-seq samples
Resource: http://amp.pharm.mssm.edu/archs4

Genes (299):
ABI2, ACACA, ADCY1, ADD1, ADGRL1, ADGRL3, AFAP1, AFDN, AFF4, AGAP1, AGPS, AHCTF1, AJAP1, AKAP11, AKT3, ANK2, ANKRD17, ANKRD50, ANKRD52, AP1G1, AP2B1, APP, ARCN1, ARF3, ARHGAP21,
ARHGAP32, ARHGAP35, ARHGEF11, ARHGEF12, ARPP19, ASAP2, ASXL2, ATP2A2, ATP2B4, ATP9A, ATRN, ATXN7L3, B4GALNT4, B4GALT5, BACE1, BASP1, BLTP1, BMPR2, BPNT2, CACNA2D1, CACNG4, CAMK2N1, CAMSAP1, CAMSAP2, CANX,
CAPRIN1, CASK, CCNI, CDC42BPB, CDK14, CDKN1B, CELSR2, CELSR3, CEP170, CHD3, CHD4, CHD8, CHL1, CLASP1, CLIP2, CLSTN1, CLTC, CSDE1, CTIF, CTNND1, CTNND2, DAB2IP, DAG1, DCLK1, DCLK2,
DDX17, DDX6, DGKI, DICER1, DIP2B, DIRAS1, DKK3, DLG5, DLGAP4, DNAJC13, DPYSL3, DST, DVL3, DYNC1H1, DYNC1LI2, DYNLL2, DYRK1A, EFNB2, EFR3A, EIF4G2, EIF4G3, ELAVL3, ENC1, EP300, ERBIN,
FAM168A, FAM171A1, FAM219A, FAT1, FBXW11, FEM1B, FUBP3, G3BP2, GATAD2B, GDI1, GNAO1, GNAS, GNB1, GPRIN1, GRIN2B, GTF2A1, GTF2I, GTF2IP4, HDLBP, HECTD1, HECTD4, HERC1, HIPK1, HIPK2, HIVEP2,
HNRNPUL1, HNRNPUL2, HNRNPUL2-BSCL2, HTT, HUWE1, ICE1, IDS, IGSF3, IPO7, ITSN1, KALRN, KAT6A, KCNMA1, KDM3B, KIAA1549, KIAA1549L, KIDINS220, KIF1B, KIF3C, KIF5B, KIF5C, LARP1, LLGL1, LONRF2, LSM14B,
MACF1, MAP2, MAP4, MAP4K4, MAPT, MARCKSL1, MED13, MED13L, MEX3C, MGAT5, MIB1, MPRIP, MRTFB, MTCL2, MTMR12, MTPN, MTRNR2L6, MYO5A, NACC2, NCAM1, NCKAP1, NCS1, NDFIP1, NDST1, NEO1,
NFAT5, NFE2L1, NFIX, NLGN2, NLK, NMNAT2, NSD1, NSD2, NSG2, NUFIP2, PAFAH1B1, PAK2, PANK3, PATL1, PBX1, PEG10, PHF2, PICALM, PIK3R1, PIP4K2B, PIP5K1A, PLXNA1, PPM1L, PPP3CB, PPP3R1,
PRKAR1A, PRPF8, PRRC2B, PSD3, PTPN11, PTPN21, PTPRS, PURA, PURB, QKI, RAB5B, RAB6A, RAB6B, RABGAP1, RAD23B, RAI1, RALGAPB, RAP2A, RBFOX2, RFX7, RLIM, RNF11, RNF169, ROCK2, RPRD2,
RTN4, SACS, SCARB2, SCRN1, SEC16A, SECISBP2L, SEPTIN3, SETD5, SETD7, SHC3, SKI, SLC35E2B, SLC38A1, SOCS7, SORT1, SPIN1, SPTAN1, SPTBN1, SREBF2, STK24, STRN, TANC2, TAOK1, TBC1D16, TCAF1,
TCF20, TEAD1, TENM3, TET3, TIMP2, TJP1, TMEFF1, TMEM178B, TMEM65, TMOD2, TNIK, TNKS2, TNPO1, TNPO2, TPM4, TRIM2, TRIM44, TRIM67, TRIO, TRIP12, TRRAP, TTYH3, UBE2H, UBE2R2, UBE4B,
UBFD1, UBP1, UBQLN1, UBR5, UGGT1, UHMK1, USP32, VANGL2, VAPB, WDFY3, WDR26, WDR82, WNK1, XPR1, YLPM1, YWHAG, ZCCHC14, ZFAND3, ZFP91, ZMAT3, ZMIZ1, ZMYND11, ZNF609, ZNF664
